Organism: Xenopus tropicalis
Source: Alliance of Genome Resources disease annotations
Evidence codes: IEA electronic annotation

Associated genes (1):
- ivd (isovaleryl-CoA dehydrogenase): implicated via orthology, IEA based on IVD (Hsa), Ivd (Dme)

Disease: isovaleric acidemia
An organic acidemia that disrupts or prevents normal metabolism of the branched-chain amino acid leucine.
Identifier: DOID:14753
Synonyms: isovaleric acid CoA dehydrogenase deficiency; isovaleric acidemia, type I; Isovaleric Acidemia, Type II; Isovaleric Acidemia, Type III; isovaleric aciduria; Isovaleryl CoA carboxylase deficiency
Parent terms: is a organic acidemia; is a amino acid metabolic disorder
